Gene list: MGST1
Species: Homo sapiens
Database: Harmonizome dataset Pathway Commons Protein-Protein Interactions
Description: microsomal glutathione S-transferase 1. The MAPEG (Membrane Associated Proteins in Eicosanoid and Glutathione metabolism) family consists of six human proteins, two of which are involved in the production of leukotrienes and prostaglandin E, important mediators of inflammation. Other family members, demonstrating glutathione S-transferase and peroxidase activities, are involved in cellular defense against toxic, carcinogenic, and pharmacologically active electrophilic compounds. This gene encodes a protein that catalyzes the conjugation of glutathione to electrophiles and the reduction of lipid hydroperoxides. This protein is localized to the endoplasmic reticulum and outer mitochondrial membrane where it is thought to protect these membranes from oxidative stress. Several transcript variants, some non-protein coding and some protein coding, have been found for this gene. [provided by RefSeq, May 2012] (NCBI Entrez Gene Database, 4257)
Link: http://www.ncbi.nlm.nih.gov/gene/4257
Set type: interacting protein
Association: protein-protein associations from low-throughput or high-throughput protein-protein interaction data
Measurement: association by data aggregation

Genes (66):
- THEM6 (thioesterase superfamily member 6)
- SLC25A3 (solute carrier family 25 member 3)
- ACSL3 (acyl-CoA synthetase long chain family member 3)
- TNFAIP2 (TNF alpha induced protein 2)
- ATP2A3 (ATPase sarcoplasmic/endoplasmic reticulum Ca2+ transporting 3)
- TIMM21 (translocase of inner mitochondrial membrane 21)
- TUFM (Tu translation elongation factor, mitochondrial)
- GNB2 (G protein subunit beta 2)
- PPP2CB (protein phosphatase 2 catalytic subunit beta)
- S100A14 (S100 calcium binding protein A14)
- PKDREJ (polycystin family receptor for egg jelly)
- VAPA (VAMP associated protein A)
- S100A16 (S100 calcium binding protein A16)
- ATAD3A (ATPase family AAA domain containing 3A)
- SEC61A1 (SEC61 translocon subunit alpha 1)
- UBASH3B (ubiquitin associated and SH3 domain containing B)
- ATP2A2 (ATPase sarcoplasmic/endoplasmic reticulum Ca2+ transporting 2)
- DNAJB2 (DnaJ heat shock protein family (Hsp40) member B2)
- DNAJB6 (DnaJ heat shock protein family (Hsp40) member B6)
- YWHAQ (tyrosine 3-monooxygenase/tryptophan 5-monooxygenase activation protein theta)
- SLIRP (SRA stem-loop interacting RNA binding protein)
- PKP2 (plakophilin 2)
- PHB2 (prohibitin 2)
- HSP90AB1 (heat shock protein 90 alpha family class B member 1)
- LTC4S (leukotriene C4 synthase)
- PPP2CA (protein phosphatase 2 catalytic subunit alpha)
- DHCR7 (7-dehydrocholesterol reductase)
- GNB1 (G protein subunit beta 1)
- HSPA5 (heat shock protein family A (Hsp70) member 5)
- GNB3 (G protein subunit beta 3)
- GNB4 (G protein subunit beta 4)
- SGPL1 (sphingosine-1-phosphate lyase 1)
- GRB2 (growth factor receptor bound protein 2)
- HACD3 (3-hydroxyacyl-CoA dehydratase 3)
- EGFR (epidermal growth factor receptor)
- SLC3A2 (solute carrier family 3 member 2)
- ATP5F1C (ATP synthase F1 subunit gamma)
- DNAJA1 (DnaJ heat shock protein family (Hsp40) member A1)
- TMEM33 (transmembrane protein 33)
- VAPB (VAMP associated protein B and C)
- NELFB (negative elongation factor complex member B)
- SSR1 (signal sequence receptor subunit 1)
- ERRFI1 (ERBB receptor feedback inhibitor 1)
- TFRC (transferrin receptor)
- CANX (calnexin)
- DNAJB8 (DnaJ heat shock protein family (Hsp40) member B8)
- LRPPRC (leucine rich pentatricopeptide repeat containing)
- DNAJA2 (DnaJ heat shock protein family (Hsp40) member A2)
- HSP90AA1 (heat shock protein 90 alpha family class A member 1)
- HNRNPH2 (heterogeneous nuclear ribonucleoprotein H2)
- HNF4A (hepatocyte nuclear factor 4 alpha)
- SLC25A1 (solute carrier family 25 member 1)
- SLC39A7 (solute carrier family 39 member 7)
- RPS2 (ribosomal protein S2)
- KDELR2 (KDEL endoplasmic reticulum protein retention receptor 2)
- TIMM50 (translocase of inner mitochondrial membrane 50)
- UBC (ubiquitin C)
- ANXA2 (annexin A2)
- CDC37 (cell division cycle 37, HSP90 cochaperone)
- PHB1 (prohibitin 1)
- ERBB2 (erb-b2 receptor tyrosine kinase 2)
- ATP1A1 (ATPase Na+/K+ transporting subunit alpha 1)
- SPTBN4 (spectrin beta, non-erythrocytic 4)
- PPP2R1A (protein phosphatase 2 scaffold subunit Aalpha)
- COXFA4 (cytochrome c oxidase associated subunit FA4)
- DNAJC10 (DnaJ heat shock protein family (Hsp40) member C10)
